Organism: Saccharomyces cerevisiae S288C
Source: Saccharomyces Genome Database phenotype annotations

Genes whose perturbation gives this phenotype (48):
- AIM34 (Aim34p): null, homozygous diploid, systematic mutation set PMID:16879425
- AKR1 (palmitoyltransferase AKR1): null, homozygous diploid, systematic mutation set PMID:16879425
- ARD1 (peptide alpha-N-acetyltransferase complex A subunit ARD1): null, homozygous diploid, systematic mutation set PMID:16879425
- BEM1 (phosphatidylinositol-3-phosphate-binding protein BEM1): null, homozygous diploid, systematic mutation set PMID:16879425
- BUD27 (prefoldin-like protein): null, homozygous diploid, systematic mutation set PMID:16879425
- CSG2 (mannosylinositol phosphorylceramide synthase regulatory subunit): null, homozygous diploid, systematic mutation set PMID:16879425
- CTF4 (chromatin-binding protein CTF4): null, homozygous diploid, systematic mutation set PMID:16879425
- ELM1 (serine/threonine protein kinase ELM1): null, homozygous diploid, systematic mutation set PMID:16879425
- ELP2 (Elongator subunit ELP2): null, homozygous diploid, systematic mutation set PMID:16879425
- ERG6 (sterol 24-C-methyltransferase): null, homozygous diploid, systematic mutation set PMID:16879425
- GET2 (GET complex subunit GET2): null, homozygous diploid, systematic mutation set PMID:16879425
- GIM5 (Gim5p): null, homozygous diploid, systematic mutation set PMID:16879425
- GND1 (phosphogluconate dehydrogenase (decarboxylating) GND1): null, homozygous diploid, systematic mutation set PMID:16879425
- GRR1 (SCF ubiquitin ligase complex subunit GRR1): null, homozygous diploid, systematic mutation set PMID:16879425
- HPR1 (Hpr1p): null, homozygous diploid, systematic mutation set PMID:16879425
- HTL1 (Htl1p): null, homozygous diploid, systematic mutation set PMID:16879425
- MEH1 (Meh1p): null, homozygous diploid, systematic mutation set PMID:16879425
- NKP2 (Nkp2p): null, homozygous diploid, systematic mutation set PMID:16879425
- NUP133 (Nup133p): null, homozygous diploid, systematic mutation set PMID:16879425
- PAR32 (Par32p): null, homozygous diploid, systematic mutation set PMID:16879425
- RPE1 (ribulose-phosphate 3-epimerase RPE1): null, homozygous diploid, systematic mutation set PMID:16879425
- SAC6 (fimbrin): null, homozygous diploid, systematic mutation set PMID:16879425
- SHE4 (She4p): null, homozygous diploid, systematic mutation set PMID:16879425
- SHP1 (protein phosphatase regulator SHP1): null, homozygous diploid, systematic mutation set PMID:16879425
- STB5 (Stb5p): null, homozygous diploid, systematic mutation set PMID:16879425
- TAF14 (TATA-binding protein-associated factor TAF14): null, homozygous diploid, systematic mutation set PMID:16879425
- TKL1 (transketolase TKL1): null, homozygous diploid, systematic mutation set PMID:16879425
- TRP1 (phosphoribosylanthranilate isomerase TRP1): null, homozygous diploid, systematic mutation set PMID:16879425
- TRP4 (anthranilate phosphoribosyltransferase): null, homozygous diploid, systematic mutation set PMID:16879425
- TSR2 (Tsr2p): null, homozygous diploid, systematic mutation set PMID:16879425
- UME6 (DNA-binding transcriptional regulator UME6): null, homozygous diploid, systematic mutation set PMID:16879425
- UMP1 (Ump1p): null, homozygous diploid, systematic mutation set PMID:16879425
- VAC14 (Vac14p): null, homozygous diploid, systematic mutation set PMID:16879425
- VMA1 (H(+)-transporting V1 sector ATPase subunit A): null, homozygous diploid, systematic mutation set PMID:16879425
- VMA10 (H(+)-transporting V1 sector ATPase subunit G): null, homozygous diploid, systematic mutation set PMID:16879425
- VMA13 (H(+)-transporting V1 sector ATPase subunit H): null, homozygous diploid, systematic mutation set PMID:16879425
- VMA16 (H(+)-transporting V0 sector ATPase subunit c''): null, homozygous diploid, systematic mutation set PMID:16879425
- VMA2 (H(+)-transporting V1 sector ATPase subunit B): null, homozygous diploid, systematic mutation set PMID:16879425
- VMA21 (Vma21p): null, homozygous diploid, systematic mutation set PMID:16879425
- VMA3 (H(+)-transporting V0 sector ATPase subunit c): null, homozygous diploid, systematic mutation set PMID:16879425
- VMA4 (H(+)-transporting V1 sector ATPase subunit E): null, homozygous diploid, systematic mutation set PMID:16879425
- VMA6 (H(+)-transporting V0 sector ATPase subunit d): null, homozygous diploid, systematic mutation set PMID:16879425
- VMA8 (H(+)-transporting V1 sector ATPase subunit D): null, homozygous diploid, systematic mutation set PMID:16879425
- VPH2 (Vph2p): null, homozygous diploid, systematic mutation set PMID:16879425
- YDL172C: null, homozygous diploid, systematic mutation set PMID:16879425
- YDR008C: null, homozygous diploid, systematic mutation set PMID:16879425
- YJL120W: null, homozygous diploid, systematic mutation set PMID:16879425
- YKL118W: null, homozygous diploid, systematic mutation set PMID:16879425

Phenotype: resistance to chemicals: decreased (pentan-1-ol)
Parent terms: is a resistance to chemicals: decreased
